Disease: autosomal dominant nocturnal frontal lobe epilepsy 5
Species: Rattus norvegicus
Database: Rat Genome Database disease ontology annotations
Description: An autosomal dominant nocturnal frontal lobe epilepsy that has material basis in heterozygous mutation in the KCNT1 gene on chromosome 9q34.
Identifier: DOID:0060686
Synonyms: ENFL5; Epilepsy, Nocturnal Frontal Lobe, 5; Epilepsy, Nocturnal Frontal Lobe, Type 5
Parent terms: is a autosomal dominant nocturnal frontal lobe epilepsy
Evidence codes: ISO sequence orthology

Genes annotated directly (3):
- Kctd13 (potassium channel tetramerization domain containing 13): ISO from ClinVar
- Kcnt1 (potassium sodium-activated channel subfamily T member 1): ISO from OMIM; ISO from ClinVar PMID:16199547
- Spag1 (sperm associated antigen 1): ISO from ClinVar PMID:24055112
